Xylella fastidiosa Temecula1: curated Gene Ontology annotations
Source: UniProt-GOA
Evidence codes: IC inferred by curator; IMP mutant phenotype; ISS sequence or structural similarity

glycerol metabolic process (biological process, GO:0006071)
- glpK (Glycerol kinase): involved in, ISS

negative regulation of phosphate metabolic process (biological process, GO:0045936)
- phoU (Phosphate-specific transport system accessory protein PhoU homolog): involved in, ISS

negative regulation of phosphate transmembrane transport (biological process, GO:2000186)
- phoU: involved in, ISS

type IV pilus-dependent motility (biological process, GO:0043107)
- pilY1_1 (Type IV pilus biogenesis factor PilY1 homolog PD_1611): involved in, IMP PMID:25217013

cytoplasm (cellular component, GO:0005737)
- rluD (Ribosomal large subunit pseudouridine synthase D): located in, ISS
- nadB (L-aspartate oxidase): located in, ISS
- sdhE (FAD assembly factor SdhE): located in, ISS
- suhB (Nus factor SuhB): located in, ISS
- phoU: located in, ISS

pilus (cellular component, GO:0009289)
- pilY1_3 (Type IV pilus biogenesis factor PilY1 homolog PD_0023): located in, ISS
- pilY1_2 (Type IV pilus biogenesis factor PilY1 homolog PD_0502): located in, ISS

type IV pilus (cellular component, GO:0044096)
- pilY1_1: located in, IC PMID:25217013

23S rRNA pseudouridine(1911/1915/1917) synthase activity (molecular function, GO:0160140)
- rluD: enables, ISS

L-aspartate oxidase activity (molecular function, GO:0008734)
- nadB: enables, ISS

N-acetylornithine carbamoyltransferase activity (molecular function, GO:0043857)
- argF' (N-acetylornithine carbamoyltransferase): enables, ISS

S-methyl-5-thioadenosine phosphorylase activity (molecular function, GO:0017061)
- pgeF (Peptidoglycan editing factor PgeF): enables, ISS

adenosine deaminase activity (molecular function, GO:0004000)
- pgeF: enables, ISS

glycerol kinase activity (molecular function, GO:0004370)
- glpK: enables, ISS

inositol monophosphate phosphatase activity (molecular function, GO:0052834)
- suhB: enables, ISS

peptidoglycan glycosyltransferase activity (molecular function, GO:0008955)
- mrcA (Penicillin-binding protein 1A): enables, ISS

protein homodimerization activity (molecular function, GO:0042803)
- hemF (Oxygen-dependent coproporphyrinogen-III oxidase): enables, ISS
- phoU: enables, ISS

serine-type D-Ala-D-Ala carboxypeptidase activity (molecular function, GO:0009002)
- mrcA: enables, ISS
